Gene set: FRAS1
Species: Homo sapiens
Database: Enrichr library BioPlex 2017
Set type: proteins that physically interact with the named protein or belong to its complex
Resource: http://bioplex.hms.harvard.edu/

Genes (24):
- ADAMTS4 (ADAM metallopeptidase with thrombospondin type 1 motif 4)
- TAFAZZIN (tafazzin, phospholipid-lysophospholipid transacylase)
- GPHA2 (glycoprotein hormone subunit alpha 2)
- CHST8 (carbohydrate sulfotransferase 8)
- MGAT4C (MGAT4 family member C)
- IFNE (interferon epsilon)
- OS9 (OS9 endoplasmic reticulum lectin)
- ZNF408 (zinc finger protein 408)
- LRRC4C (leucine rich repeat containing 4C)
- FCGR1A (Fc gamma receptor Ia)
- DEFA5 (defensin alpha 5)
- PSG8 (pregnancy specific beta-1-glycoprotein 8)
- KLK5 (kallikrein related peptidase 5)
- LRRTM1 (leucine rich repeat transmembrane neuronal 1)
- PRG3 (proteoglycan 3, pro eosinophil major basic protein 2)
- DKKL1 (dickkopf like acrosomal protein 1)
- SLAMF1 (signaling lymphocytic activation molecule family member 1)
- ST8SIA4 (ST8 alpha-N-acetyl-neuraminide alpha-2,8-sialyltransferase 4)
- GML (glycosylphosphatidylinositol anchored molecule like)
- ZFP41 (ZFP41 zinc finger protein)
- SUSD4 (sushi domain containing 4)
- XAGE1A (X antigen family member 1A)
- LYZL1 (lysozyme like 1)
- SCGB1D1 (secretoglobin family 1D member 1)
